Gene set: PMC10311050-mmc2.pdf-46-LMX1B LMX1B
Species: Homo sapiens
Database: Enrichr library Rummagene transcription factors
Study: PMC10311050
Set type: gene sets mined from supplementary tables of open-access papers
Resource: https://rummagene.com/

Genes (68):
KRTAP19-1, ZNF831, IRF2BPL, MAB21L2, IL17RD, KIF26B, PRSS12, IER5, PPP1R12B, MTSS1, LMNA, FOXN3, TSPAN9, PRCD, CBLB, UNC5C, MFHAS1, RBFOX2, DCLK1, EML6, SUGCT, CYB561D2, OTULINL, GPR22, CDC42EP3,
KIAA1549, RFC3, ANKRD60, SCHIP1, NARS2, FIGNL1, CEP44, FAM184A, DHFR, PIK3R1, LRRN2, AKAP13, PRDM1, CLSTN2, CABLES1, POPDC2, BEND5, PDIA5, PLD5, PDE4B, PRKD1, SLC10A4, TSPAN18, ASTN2, ELAVL4,
PKIA, SMCO4, G2E3, PDCD6IP, CYB561, CYRIA, KCNH1, CDKN2C, TMEM132E, CCDC182, FAM78B, RBKS, PLCB4, DHFR2, ANK2, CREB1, DLG2, MBNL2
